AES
Homo sapiens, miEAA, NPInter mature

microRNAs (39):
- hsa-miR-100-3p
- hsa-miR-1197
- hsa-miR-124-3p
- hsa-miR-147b-3p
- hsa-miR-149-3p
- hsa-miR-185-3p
- hsa-miR-2113
- hsa-miR-214-5p
- hsa-miR-218-1-3p
- hsa-miR-28-3p
- hsa-miR-3139
- hsa-miR-3184-3p
- hsa-miR-326
- hsa-miR-328-3p
- hsa-miR-330-3p
- hsa-miR-331-3p
- hsa-miR-338-3p
- hsa-miR-339-3p
- hsa-miR-342-3p
- hsa-miR-383-5p
- hsa-miR-423-5p
- hsa-miR-4306
- hsa-miR-431-5p
- hsa-miR-4310
- hsa-miR-4458
- hsa-miR-4644
- hsa-miR-506-3p
- hsa-miR-532-3p
- hsa-miR-541-3p
- hsa-miR-543
- hsa-miR-548x-3p
- hsa-miR-552-3p
- hsa-miR-609
- hsa-miR-624-3p
- hsa-miR-654-3p
- hsa-miR-708-3p
- hsa-miR-758-3p
- hsa-miR-877-3p
- hsa-miR-942-5p
